ribosomal protein S6 kinase activity
Danio rerio, ZFIN single-gene phenotypes, by affected structure or process

Catalysis of the reaction: ribosomal protein S6 + ATP = ribosomal protein S6 phosphate + ATP.

Identifier: GO:0004711
Parent terms: is a protein serine/threonine kinase activity
Aspect: molecular function

Genes whose perturbation gives this phenotype (3):
- rpl11 (ribosomal protein L11): (increased occurrence) rpl11<hi3820bTg/hi3820bTg> ZDB-PUB-140531-7
- rps3a (ribosomal protein S3A): (increased occurrence) rps3a<hi1290Tg/hi1290Tg> ZDB-PUB-140531-7
- rps7 (ribosomal protein S7): (increased occurrence) rps7<hi1034bTg/hi1034bTg> ZDB-PUB-140531-7
